Organism: Mus musculus
Source: CellMarker 2.0
Tissue: Bone marrow
Condition: Colorectal Cancer

Marker genes (2):
- Adgre1 (adhesion G protein-coupled receptor E1): reported as F4/80; experiment (PMID 32640217)
- Itgam (integrin alpha M): experiment (PMID 32640217)

Cell type: Macrophage, Bone marrow, Colorectal Cancer
Cell Ontology: CL:0000235
Papers: Extracellular Granzyme A Promotes Colorectal Cancer Development by Enhancing Gut Inflammation. Cell reports 2020 (PMID 32640217)
